microRNA set: lactate metabolic process (GO:0006089)
Species: Homo sapiens
Database: miEAA, GO Annotations indirect mature

microRNAs (85):
- hsa-miR-3133
- hsa-miR-135b-5p
- hsa-miR-378a-3p
- hsa-miR-190a-5p
- hsa-miR-185-5p
- hsa-miR-135a-5p
- hsa-miR-33a-5p
- hsa-miR-4524b-3p
- hsa-miR-577
- hsa-miR-3119
- hsa-miR-24-3p
- hsa-miR-200b-3p
- hsa-miR-4466
- hsa-miR-5190
- hsa-miR-410-3p
- hsa-miR-450b-3p
- hsa-miR-210-3p
- hsa-miR-4713-3p
- hsa-miR-6134
- hsa-miR-8057
- hsa-miR-449b-5p
- hsa-miR-320c
- hsa-miR-766-3p
- hsa-miR-324-5p
- hsa-miR-6847-5p
- hsa-miR-331-3p
- hsa-miR-449a
- hsa-miR-3913-3p
- hsa-miR-548ao-5p
- hsa-miR-7150
- hsa-miR-23a-3p
- hsa-miR-6815-5p
- hsa-miR-34a-5p
- hsa-miR-383-5p
- hsa-miR-1252-5p
- hsa-miR-548au-3p
- hsa-miR-615-3p
- hsa-miR-4772-3p
- hsa-miR-34b-3p
- hsa-miR-186-3p
- hsa-miR-4276
- hsa-miR-4654
- hsa-miR-186-5p
- hsa-miR-34c-5p
- hsa-miR-221-3p
- hsa-miR-3616-5p
- hsa-miR-6817-3p
- hsa-miR-197-3p
- hsa-miR-425-5p
- hsa-miR-6865-5p
- hsa-miR-203a-3p
- hsa-miR-302a-5p
- hsa-miR-489-3p
- hsa-miR-4769-5p
- hsa-miR-1288-5p
- hsa-miR-34a-3p
- hsa-miR-4282
- hsa-miR-374a-5p
- hsa-miR-573
- hsa-miR-223-5p
- hsa-miR-4789-5p
- hsa-miR-375-3p
- hsa-miR-6867-5p
- hsa-miR-505-5p
- hsa-miR-190a-3p
- hsa-miR-769-3p
- hsa-let-7c-5p
- hsa-miR-942-3p
- hsa-miR-5585-5p
- hsa-miR-8080
- hsa-miR-638
- hsa-miR-20a-5p
- hsa-miR-935
- hsa-miR-6890-3p
- hsa-miR-1304-3p
- hsa-miR-5011-5p
- hsa-miR-100-5p
- hsa-miR-548ax
- hsa-miR-4284
- hsa-miR-574-5p
- hsa-miR-4670-3p
- hsa-miR-4257
- hsa-miR-190b-5p
- hsa-miR-675-5p
- hsa-miR-4305
